Organism: Bos taurus
Source: Gene Ontology annotations
Aspect: molecular function
Evidence codes: IBA biological aspect of ancestor; IEA electronic annotation; ISS sequence or structural similarity

Genes annotated directly (7):
- 20ALPHA-HSD: enables, IBA
- RDH5: enables, IEA; ISS
- DHRS9: enables, IEA; ISS; IBA
- HSD17B6: enables, IEA; ISS
- AKR1C4: enables, IEA; ISS; IBA
- LOC132342107: enables, IBA
- LOC506594 (prostaglandin F synthase 1-like): enables, IBA

GO term: androsterone dehydrogenase [NAD(P)+] activity
Catalysis of the reaction: NAD(P)+ + androsterone = NAD(P)H + H+ + 5-alpha-androstane-3,17-dione.
Identifier: GO:0047023
Parent terms: is a steroid dehydrogenase activity, acting on the CH-OH group of donors, NAD or NADP as acceptor
